Gene list: SKUT1
Species: Homo sapiens
Database: Harmonizome dataset CCLE Cell Line Gene Expression Profiles
Set type: cell line
Association: gene-cell line associations by differential expression of gene across cell lines
Measurement: gene expression by microarray

High expression (193):
NT5C1A EMCN CDCA2 SLC22A24 TCF24 THAP3 GTF3C4 POFUT3 RNASE11 DDIT4L OR2J3 IL13RA2 ZNF180 OIP5 FBP2 C2orf69 SACS KRTAP3-2 DRC5 MT1M OR5K1 LOC286177 FAM43B WRAP53 DBF4B
RTTN KRTAP5-9 ZNF584 LY6G6E NPAS4 KNL1 GARIN5A TNFRSF19 NPBWR2 APOBEC3F TFAP2E CHST4 SOCS6 ENC1 GLRB LRRC72 LOC100505841 LOC100507480 ULBP3 ALDH8A1 PPP1CC CFAP97D1 ARHGEF19 MLN TRAV8-6
PBX4 ZNF200 ARHGEF10 ARGLU1-DT PRCD ZNF721 ZNF823 KLHL18 MARCHF5 RASL12 S1PR5 SMCR5 RSPO1 H2AZ1 LOC440117 GPR20 FOXB1 ID3 SNX7 ZNF568 KNSTRN FKBPL KRTAP3-1 VTA1 GJA10
PGBD1 CUBN SNAPC2 LOC100505609 GCG MPP7 ZFP37 ZKSCAN5 LOC100271832 CILP2 STIL LOC284798 MKX HDAC9 LYZL6 P2RX3 PF4V1 ZFY-AS1 ZC3H13 CCDC140 CFAP184 SLC46A2 MTAP SPDL1 VXN
PGAM5 CCDC138 RNF122 MROH2B SACK1D OR10C1 LINC00327 PAPSS1 MT1X KRT33B ATP8B3 TTC36 BRS3 DRD3 ZNF649 LY6G5B RASL11A LHX5 PCDHGB7 ZDHHC18 PRKD3 NUP188 CDC25C CENPO IGHV3-7
PSRC1 HCRTR2 EIF2AK1 CTRL ZNF814 NXF1 PAX1 ZNF569 BCL7C LOC100288123 CYP8B1 LRFN3 LAG3 STK36 LMAN1L RGS5 BMP5 PRPH2 CDKN2A-AS1 ODAD2 FAM110B OR2S2 ERCC6L IFT57 ALDH1A1
GNRH1 PRAC1 ZNF143 FAS LOC100499489 DEFB125 HTR3C EIF2B4 FOXP2 DENND10P1 CC2D2A MED31 TWIST1 RSPRY1 MXD4 SHE EID2B C2CD3 P2RY4 NOG COPS4 LOC401317 NKX2-5 TUBD1 LINC02877
NKIRAS1 ZNF14 CYLC2 CSRP2 BNIP3 ZNF134 PRELID2 EPOR SAP130 ECI2 LURAP1 ZNF286A ROPN1L SLC38A4 EMILIN3 ANAPC4 PPP2R2D ZNF502

Low expression (108):
- PPP1R15B (protein phosphatase 1 regulatory subunit 15B)
- CLCN3 (Cl-/H+ antiporter 3)
- KLHDC8A (kelch domain containing 8A)
- AGL (amylo-alpha-1,6-glucosidase and 4-alpha-glucanotransferase)
- STAU2 (staufen double-stranded RNA binding protein 2)
- NHLRC3 (NHL repeat containing 3)
- SUMF2 (sulfatase modifying factor 2)
- SLC9A8 (solute carrier family 9 member A8)
- RICTOR (RPTOR independent companion of MTOR complex 2)
- CTBS (chitobiase)
- KNOP1 (lysine rich nucleolar protein 1)
- UFM1 (ubiquitin fold modifier 1)
- PCMTD1 (protein-L-isoaspartate (D-aspartate) O-methyltransferase domain containing 1)
- ANKRD40CL (ANKRD40 C-terminal like)
- SLC35F5 (solute carrier family 35 member F5)
- LOC100506497
- OSBPL2 (oxysterol binding protein like 2)
- TYW2 (tRNA wybutosine-synthesizing protein 2)
- DENND1B (DENN domain containing 1B)
- ANKRD10 (ankyrin repeat domain 10)
- SLC33A1 (solute carrier family 33 member 1)
- GOLGA4 (golgin A4)
- C1GALT1 (core 1 synthase, glycoprotein-N-acetylgalactosamine 3-beta-galactosyltransferase 1)
- MAN2A1 (mannosidase alpha class 2A member 1)
- LOC645188 (uncharacterized LOC645188)
- UBB (ubiquitin B)
- NAB1 (NGFI-A binding protein 1)
- DMBX1 (diencephalon/mesencephalon homeobox 1)
- ANKMY1 (ankyrin repeat and MYND domain containing 1)
- SECISBP2 (SECIS binding protein 2)
- SDCCAG8 (SHH signaling and ciliogenesis regulator SDCCAG8)
- MRFAP1L1 (Morf4 family associated protein 1 like 1)
- STK32A (serine/threonine kinase 32A)
- MSH2 (mutS homolog 2)
- GAPT (GRB2 binding adaptor protein, transmembrane)
- SLC44A1 (solute carrier family 44 member 1)
- VPS41 (VPS41 subunit of HOPS complex)
- MACIR (macrophage immunometabolism regulator)
- PKD1L1-AS1 (PKD1L1 antisense RNA 1)
- SEC31A (SEC31 homolog A, COPII component)
- OR8G2P (olfactory receptor family 8 subfamily G member 2 pseudogene)
- GLCCI1 (glucocorticoid induced 1)
- MPV17 (mitochondrial inner membrane protein MPV17)
- TBC1D4 (TBC1 domain family member 4)
- WIPF2 (WAS/WASL interacting protein family member 2)
- LOC100505776
- AKAP3 (A-kinase anchoring protein 3)
- SLC39A11 (solute carrier family 39 member 11)
- SULT1B1 (sulfotransferase family 1B member 1)
- MNS1 (meiosis specific nuclear structural 1)
- ALKBH6 (alkB homolog 6, nucleotide demethylase)
- LIPC (lipase C, hepatic type)
- PDLIM5 (PDZ and LIM domain 5)
- CELF6 (CUGBP Elav-like family member 6)
- SLCO6A1 (solute carrier organic anion transporter family member 6A1)
- PIWIL4 (piwi like RNA-mediated gene silencing 4)
- TM7SF3 (transmembrane 7 superfamily member 3)
- HSPA1B (heat shock protein family A (Hsp70) member 1B)
- IRAK4 (interleukin 1 receptor associated kinase 4)
- GLS (glutaminase)
- PLA2G12A (phospholipase A2 group XIIA)
- TPSD1 (tryptase delta 1)
- AMELY (amelogenin Y-linked)
- KLHL2 (kelch like family member 2)
- BAX (BCL2 associated X, apoptosis regulator)
- SUSD6 (sushi domain containing 6)
- PREPL (prolyl endopeptidase like)
- KIZ (kizuna centrosomal protein)
- INO80D (INO80 complex subunit D)
- LOC388692
- BCAP29 (B cell receptor associated protein 29)
- DICER1 (dicer 1, ribonuclease III)
- CLYBL (citramalyl-CoA lyase)
- SPAG16 (sperm associated antigen 16)
- NMRK1 (nicotinamide riboside kinase 1)
- SNHG8 (small nucleolar RNA host gene 8)
- GPHB5 (glycoprotein hormone subunit beta 5)
- GRIK4 (glutamate ionotropic receptor kainate type subunit 4)
- ATP2B1 (ATPase plasma membrane Ca2+ transporting 1)
- LTAP1 (lipid transport auxiliary protein 1)
- ZBTB20 (zinc finger and BTB domain containing 20)
- MFSD6 (major facilitator superfamily domain containing 6)
- PBLD (phenazine biosynthesis like protein domain containing)
- FANCF (FA complementation group F)
- SERINC3 (serine incorporator 3)
- LMBRD2 (LMBR1 domain containing 2)
- CARF (calcium responsive transcription factor)
- FAM99B (family with sequence similarity 99 member B)
- CD160 (CD160 molecule)
- FOXP1 (forkhead box P1)
- SPATA1 (spermatogenesis associated 1)
- DENND11 (DENN domain containing 11)
- CMAS (cytidine monophosphate N-acetylneuraminic acid synthetase)
- STX16 (syntaxin 16)
- SLC33A2 (solute carrier family 33 member 2)
- CYP51A1 (cytochrome P450 family 51 subfamily A member 1)
- NUP214 (nucleoporin 214)
- SPX (spexin hormone)
- LAMP1 (lysosome associated membrane protein 1)
- TM9SF2 (transmembrane 9 superfamily member 2)
- SDHC (succinate dehydrogenase complex subunit C)
- DNPH1 (2'-deoxynucleoside 5'-phosphate N-hydrolase 1)
- KIF13B (kinesin family member 13B)
- GSTZ1 (glutathione S-transferase zeta 1)
- TPT1 (tumor protein, translationally-controlled 1)
- RB1 (RB transcriptional corepressor 1)
- ACBD6 (acyl-CoA binding domain containing 6)
- PPP1R17 (protein phosphatase 1 regulatory subunit 17)
